Carcinoma Of The Head And Neck
Homo sapiens, Enrichr library GeDiPNet 2023

Set type: genes associated with a disease
Resource: http://gedipnet.bicnirrh.res.in/

Genes (72):
TNNI3K U2AF1 WEE1 PIK3CA ING3 HOXA5 EGFR MAPK9 CCNE2 RHOA IRS1 FBXW7 ABCB1 IFNL3 EP300 IL1RAP IL1A SOD2 ING1 CCNB1 TSC2 CTNNB1 MAPK1 PPP2R1A YAP1
MET NOTCH1 MAP2K2 MGMT CDK6 CCND1 CCNE1 CDK4 HRAS SMAD4 KISS1 NSDHL VAMP7 CASP8 TP53 MAP2K1 CCNA2 ERBB2 TBCK NFE2L2 PTGS2 CDK2 HOXD10 GNAS IGF1
PTEN BRAF MIR222 RAC1 MERTK ABCC2 NAMPT NDRG1 CREBBP FGFR3 HOXD11 B2M CDKN2A AKT1 CCNA1 ABCC1 ABCG2 H3C11 STAT3 ATP7B TNFRSF10B IDH2
